# oxaloacetate(2-) transmembrane transport

Organism: Arabidopsis thaliana
Source: Gene Ontology annotations
Aspect: biological process
Evidence codes: IEA electronic annotation

The directed movement of oxaloacetate(2-) across a membrane.

Genes annotated directly: involved in, IEA (6):
- DiT2.2 (dicarboxylate transporter 2.2)
- DIT2.1 (dicarboxylate transport 2.1)
- DiT1 (dicarboxylate transporter 1)
- UCP5 (uncoupling protein 5)
- DIC2 (dicarboxylate carrier 2)
- DIC3 (dicarboxylate carrier 3)

Identifier: GO:1902356
Parent terms: is a oxaloacetate transport; is a carboxylic acid transmembrane transport
